Set: GOCC_NUCLEAR_ENVELOPE
Species: Mus musculus
Database: MSigDB 2026.2.Mm, GO cellular component
Description: nuclear envelope
Exact source: GO:0005635

Members (553):
Tmem53, Sumo1, Slc30a1, Zbtb1, Myzap, Ambp, Mgst3, Smad3, Akap6, Ednrb, Smpd4, Ugt2b5, Ipo11, Dnajb14, Cetn3, Cptp, Pcyt1a, Nup160, Parp1, Rangap1, Tpr, Canx, Dhrs2, Nemp1, Tyro3,
Senp2, Ak9, Parp16, Ahctf1, Chmp2b, Ran, Srsf1, Bax, Pla2g4c, Ccnd1, Qrich2, Egfr, Tor1b, Gsto1, Vrk2, Epha3, Adra1b, Rogdi, Cmtm3, Mvp, Adra1a, Ptges, Nup62cl, Tnks2, Apoe,
Ackr2, Mcm3ap, Rgs7, Fam209, Scgb1a1, Uaca, Spata46, Surf4, Bnip3l, Chmp4c, Agpat5, Anxa4, Gch1, Lemd3, Rasl2-9, Agpat3, Alox5ap, Hax1, Rif1, Tmx4, Ifi27l2a, Tor1aip1, Nemp2, Plaat1, Prickle1,
Itsn1, Cenpv, Atp5mf, Lrrc59, Creb3l4, Plcb1, Ipo13, Cacybp, Rrm2, Mlx, Pafah1b1, Myof, Syne2, App, Cep128, Utp18, Nup35, Noc4l, Ipo7, Ddx19b, Hmga1, Nrm, Lpin1, Pola1, Faf1,
Clgn, Sigmar1, Ugt2b1, Dnajb12, Ache, Fxr1, Kif5b, Mindy3, Rnf220, Kcnh1, Oit3, Hlcs, Habp4, Rbmx2, Phf11a, Kdr, Ei24, Nup54, Ptgs2, Nradd, Pum2, Ebp, Senp1, Zftraf1, Plaat3,
Ist1, Ngfr, Ranbp17, Vps4b, Ptger3, Xpo7, Nsmf, Itpr1, Cnep1r1, Zc3hc1, Tfdp1, Bin1, Dnajc1, Tor3a, Ctdnep1, Inpp4a, Chmp3, Terb2, Ankrd17, Ipo9, Dmpk, Casc3, Chmp4b, Il15ra, Mrps23,
Cers2, Osbpl6, Osbpl8, Mad1l1, Rnf180, Syne3, Tnks, Iigp1, Rrp12, Otulinl, Phf20, Spin1, Bok, Ltc4s, Eno1, Parp6, Pik3c2g, Chmp5, Tubb5, Phf11d, Nup153, Gtpbp4, Dhcr7, Tmem147, Dusp2,
Rnf123, Bnip1, Bnip3, Fzr1, Tmem97, Nsf, Cdh5, Bche, Dctn5, Myorg, Lmnb1, Bicd2, Nell1, Dhx37, Epc1, Sephs1, Pcm1, Wdfy3, Des, Dnajb2, Tmem120b, Slc2a9, Psen2, Tmpo, Tbc1d20,
Ugt2b36, Spag4, Ugt2b37, Tmc8, Tmc6, Zfp383, Shisa5, Taf3, Ern1, Lmntd1, Mad2l1, Sis, Nudt1, Phf11c, Tet1, Mpl, Bcl2l10, Cdk4, Dync2i2, Calr, Nos1ap, Kpnb1, Tmem120a, Iffo1, Slc22a18,
Pcna, Nxf2, Npr1, Tnpo3, Nat8f3, Banf1, Ugt2b35, Calr3, Klhdc2, Ryr2, Nos1, Wtap, Igf2r, Sun2, Seh1l, Eif6, Fancl, Nup98, Tug1, Tor1a, Wdr3, Syne1, Zmpste24, Nr4a1, Aqp1,
Dpy19l2, Eif5a, Sirt1, Nup43, Nup205, Nup107, S100a6, Smox, Tamalin, Npc1, Rrm1, Rasa1, Slc16a3, Mlip, Ranbp3l, Emd, Clca2, Cdk2, Tra2b, Rbm15, Rap1gap2, Nup93, Nxt1, Nup62, Bcl2,
Nup210l, Nup210, Clmn, Vcf2, Cpne1, Scrn1, Chmp6, Dnajc2, Lbr, Nat8f7, Ptgs1, Gle1, Lypla1, Tm7sf2, Txlng, Prnp, C9orf72, Ifi27l2b, Golt1a, Anxa7, Tmem168, Spdya, Ptger4, Cse1l, Kash5,
Suv39h1, Ipo8, Sts, Grk5, Tmem38a, Anxa11, Pcid2, Mad2l1bp, Rac2, Ints2, Ints1, Tchp, Nav3, Smad1, Rtcb, Aen, Itgb4, Tor2a, Spast, Arl6ip6, Clip1, Polr2m, Cst3, Chmp2a, Nup50,
Tor4a, Snca, Ifi27, Dtx2, Ttc12, P2rx6, Snupn, Narf, Sun1, Aaas, Phf11b, Cbx3, Tex2, 1700009N14Rik, Brap, Gchfr, Vapa, Osbpl3, Mrtfa, Cenpf, Ccar1, Setbp1, Cuedc2, Gm49336, Ranbp3,
P2rx7, Tfdp2, Sh3bgrl2, Fam169a, Bcl2l1, Pla2g4a, Nxf1, Pak1, Gata6, Rnf43, Clic1, Mtmr6, Ghdc, Nutf2, Duxf3, Slc29a2, Xpo4, Prr14, Clk1, Tmem18, Fam3b, Nrxn1, Sun5, Pom121, Dnase1,
Hacd3, Terb1, Ndel1, Apc, Nup214, Disp3, Dst, Tnmd, Lrpprc, Rnf13, Stx1b, Slc5a1, Erbin, Psen1, Cept1, Zfp354c, Mns1, Nucb2, Atp2a3, Trim27, Slc22a3, Nup42, Hpn, Rtel1, Majin,
Cetn2, Atraid, Chmp1b, Mtdh, Phf8, Nxt2, Rbm15b, Sult1e1, Ranbp2, Ift122, Prkcz, Mapk3, Tor1aip2, Ubxn4, Chil3, Mfsd10, Brox, Gper1, Tmem170, Myo6, Trpc2, Kcnj11, Lemd2, Plpp7, Tmem176b,
Ptgds, Lmo7, Insr, E2f5, Itpr3, Mrps14, Pde4d, Xpo1, Xpc, Cemip, Ctnnb1, Akirin1, Chmp7, Lrrk2, Tmem201, Kpna2, Tmem109, Scai, Nup85, Myct1, Stau2, Pom121l2, Rnf6, Sorl1, Osbpl7,
Abcf1, Akr7a5, Atp1b4, Cybb, H2bw2, Tnrc18, Rae1, Xpot, Tmem209, Ube2i, Sort1, Nup37, Mta1, Hsd11b1, Guca1b, Nxf3, Mtor, Hoxa7, Gabrb1, Nup155, Lmnb2, Gmcl1, Duxf4, Vps4a, Atr,
Unc50, Phlpp1, Ugt2b38, Huwe1, Nup88, Plrg1, Gtf3c3, Lmntd2, Rtn4, Mgst2, Elavl4, Nlrp6, Trpc7, Maco1, Arfgap1, Dync1h1, Bnip2, Irag2, Cd2ap, Itprip, Parp8, Ranbp1, Nup188, Cd38, Parp11,
Dctn1, Ednra, Ipo5, Rb1cc1, Pml, Plpp6, Tmem43, Ggn, Nup133, Slc52a3, Nudt9, 2210016L21Rik, Rab40b, Dtl, Ints5, Pld6, Sec13, Mrgprf, Ccnd2, Sdcbp, Nlrp10, Grm5, Pak5, Tmco5, Ndc1,
Ccni, Gnaq, Thap7, Brip1, Yeats4, Chmp1a, Stx1a, Tmem33, Ghrhr, Syne4, Lmna, Repin1, Alox5, Gapdh, Eny2, Cav2, Tent4a, Cask, Napepld, Prkg2, Gpx4, Apeh, Pgrmc2, Kpna4, Rab29,
Kcnh2, Sun3, Retsat
